Gene list: Aspartate aminotransferase measurement
Species: Homo sapiens
Database: Enrichr library DisGeNET
Set type: genes associated with a disease
Resource: https://www.disgenet.org

Genes (28):
ACMSD, APOB, APOC4, APOC4-APOC2, BCHE, C12orf43, C8orf34, CDKN2B-AS1, CELF2, CETP, GCKR, GOT1, HFE, HNF1A, IL1RAPL1, KHDRBS2, LDLR, LPL, MEPE, MRC1, NECTIN2, OASL, PNPLA3, RABL3, SLC17A4,
SLC2A9, TOMM40, ZPR1
